Bacillus subtilis subsp. subtilis str. 168: curated Gene Ontology annotations (part 3 of 6)
Source: UniProt-GOA
Evidence codes: EXP inferred from experiment; IDA direct assay; IEP expression pattern; IGC genomic context; IGI genetic interaction; IMP mutant phenotype; IPI physical interaction; ISA sequence alignment; ISS sequence or structural similarity; NAS non-traceable author statement; TAS traceable author statement

response to hydroperoxide (biological process, GO:0033194)
- brxA: involved in, IEP PMID:24313874
- brxB: involved in, IEP PMID:24313874; involved in, IMP PMID:7961792

response to oxidative stress (biological process, GO:0006979)
- brxC: involved in, IDA PMID:33722570
- brxA: involved in, IMP PMID:24313874
- brxB: involved in, IMP PMID:24313874

response to toxic substance (biological process, GO:0009636)
- sdpI (Immunity protein SdpI): involved in, IDA PMID:22469514; involved in, IMP PMID:16629676

ribosome biogenesis (biological process, GO:0042254)
- rnmV: involved in, IMP PMID:11233981

septin ring assembly (biological process, GO:0000921)
- ezrA: involved in, IMP PMID:10449747

signal transduction (biological process, GO:0007165)
- hemAT: involved in, IDA PMID:10676961
- ctpB: involved in, IMP PMID:24243021
- prkC: involved in, IMP PMID:18984160

signaling receptor ligand precursor processing (biological process, GO:0140448)
- epr: involved in, IDA (part of quorum sensing) PMID:17666034
- vpr: involved in, IDA (part of quorum sensing) PMID:17666034
- aprE: involved in, IDA (part of quorum sensing) PMID:17666034

single-species surface biofilm formation (biological process, GO:0090606)
- spo0A: involved in, IMP PMID:11572999

sodium ion export across plasma membrane (biological process, GO:0036376)
- mrpF (Na(+)/H(+) antiporter subunit F): involved in, IMP PMID:11004162

spore germination (biological process, GO:0009847)
- spoIVA: involved in, IMP PMID:11160095
- ywcE (Spore morphogenesis and germination protein YwcE): involved in, IMP PMID:16159778
- acuA: involved in, IEP PMID:17322312
- prkC: involved in, IMP PMID:18984160

spore wall assembly (biological process, GO:0042244)
- spoIVA: involved in, IDA PMID:8299942; involved in, IDA PMID:9922240; involved in, IMP PMID:17427285

spore wall biogenesis (biological process, GO:0070590)
- spoIVA: involved in, IDA PMID:1729247; involved in, IDA PMID:8936302; involved in, IMP PMID:1729246

sporulation (biological process, GO:0043934)
- ftsH: involved in, IMP PMID:9076729
- spoIVA: involved in, IDA PMID:19775244; involved in, IMP PMID:18691972; involved in, IMP PMID:23267091
- clsA: involved in, IMP PMID:14973018
- adeR: involved in, IMP PMID:22797752
- clsB: involved in, IMP PMID:14973018

sporulation resulting in formation of a cellular spore (biological process, GO:0030435)
- spoIVA: involved in, IDA PMID:17427285
- ald: involved in, IMP PMID:8226620
- ctpB: involved in, IDA PMID:24243021
- kinA (Sporulation kinase A): involved in, IMP PMID:16166384

tRNA 3'-end processing (biological process, GO:0042780)
- rnpA: involved in, IDA PMID:11258888

tRNA decay (biological process, GO:0016078)
- wapA: involved in, IDA PMID:23572593

tRNA methylthiolation (biological process, GO:0035600)
- mtaB (Threonylcarbamoyladenosine tRNA methylthiotransferase MtaB): involved in, IMP PMID:20472640
- miaB (tRNA-2-methylthio-N(6)-dimethylallyladenosine synthase): involved in, IMP PMID:20472640

tRNA modification (biological process, GO:0006400)
- trhP1 (tRNA hydroxylation protein P1): involved in, IMP PMID:31253794
- trhP2 (tRNA hydroxylation protein P2): involved in, IMP PMID:31253794

tRNA processing (biological process, GO:0008033)
- trmK (tRNA (adenine(22)-N(1))-methyltransferase): involved in, IDA PMID:18420655

tRNA threonylcarbamoyladenosine modification (biological process, GO:0002949)
- tsaD (tRNA N6-adenosine threonylcarbamoyltransferase): involved in, IDA PMID:23072323
- tsaB (tRNA threonylcarbamoyladenosine biosynthesis protein TsaB): involved in, IDA PMID:23072323
- tsaE (tRNA threonylcarbamoyladenosine biosynthesis protein TsaE): involved in, IDA PMID:23072323
- ywlC (Threonylcarbamoyl-AMP synthase): involved in, IDA PMID:23072323

tetrahydrofolate biosynthetic process (biological process, GO:0046654)
- pabA: involved in, IMP PMID:4622231
- pabB (Aminodeoxychorismate synthase component 1): involved in, IDA PMID:19275258

thiamine biosynthetic process (biological process, GO:0009228)
- thiO: involved in, IMP PMID:12627963

trans-translation-dependent protein tagging (biological process, GO:0070930)
- smpB (SsrA-binding protein): involved in, IMP PMID:11395451

transcription antitermination (biological process, GO:0031564)
- glpP: involved in, IDA PMID:1809833; involved in, IDA PMID:9493382; involved in, IDA PMID:9595668

tricarboxylic acid cycle (biological process, GO:0006099)
- citB: involved in, TAS PMID:23354745

unidirectional conjugation (biological process, GO:0009291)
- yddE: involved in, IMP PMID:19734305

(R)-2-hydroxyglutarate (NAD+) dehydrogenase activity (molecular function, GO:0120568)
- serA (D-3-phosphoglycerate dehydrogenase): enables, ISS

(R,R)-butanediol dehydrogenase activity (molecular function, GO:0000721)
- bdhA: enables, IMP PMID:18820069

(S)-2-(5-amino-1-(5-phospho-D-ribosyl)imidazole-4-carboxamido) succinate lyase (fumarate-forming) activity (molecular function, GO:0070626)
- purB: enables, EXP PMID:15182182

1,2-diacylglycerol 3-glucosyltransferase activity (molecular function, GO:0047228)
- ugtP (Processive diacylglycerol beta-glucosyltransferase): enables, IDA PMID:9720862

1,4-dihydroxy-2-naphthoyl-CoA synthase activity (molecular function, GO:0008935)
- menB: enables, IDA PMID:20643650

1-phosphofructokinase activity (molecular function, GO:0008662)
- fruK (1-phosphofructokinase): enables, ISS

2 iron, 2 sulfur cluster binding (molecular function, GO:0051537)
- forC: enables, IDA PMID:40855134

2',3'-cyclic-nucleotide 2'-phosphodiesterase activity (molecular function, GO:0008663)
- ymdB: enables, EXP PMID:24163345

2',3'-cyclic-nucleotide 3'-phosphodiesterase activity (molecular function, GO:0004113)
- ymdB: enables, IDA PMID:24163345

2,5-dioxovalerate dehydrogenase (NADP+) activity (molecular function, GO:0047533)
- gucD (Alpha-ketoglutaric semialdehyde dehydrogenase): enables, EXP PMID:17202142

2-amino-4-hydroxy-6-hydroxymethyldihydropteridine diphosphokinase activity (molecular function, GO:0003848)
- folK (2-amino-4-hydroxy-6-hydroxymethyldihydropteridine pyrophosphokinase): enables, ISS

2-dehydro-3-deoxy-phosphogluconate aldolase activity (molecular function, GO:0008675)
- kdgA: enables, ISS

2-dehydropantoate 2-reductase activity (molecular function, GO:0008677)
- panE: enables, ISS

2-iminobutanoate deaminase activity (molecular function, GO:0120242)
- ridA: enables, IDA PMID:22094463

2-methylcitrate dehydratase activity (molecular function, GO:0047547)
- mmgE: enables, ISS

2-methylcitrate synthase activity (molecular function, GO:0050440)
- mmgD: enables, ISS

2-methylisocitrate dehydratase activity (molecular function, GO:0047456)
- citB: enables, ISS

3'-5' DNA helicase activity (molecular function, GO:0043138)
- helD (RNA polymerase recycling motor protein HelD): NOT enables, IDA PMID:24520113
- mrfA: enables, IDA PMID:33300032
- addA (ATP-dependent helicase/nuclease subunit A): enables, EXP PMID:21071401
- recQ: enables, EXP PMID:25246477
- recG: enables, ISS

3'-tRNA processing endoribonuclease activity (molecular function, GO:0042781)
- rnz (Ribonuclease Z): enables, EXP PMID:12941704
- rnpA: enables, IDA PMID:11258888

3-oxoacyl-[acyl-carrier-protein] synthase activity (molecular function, GO:0004315)
- fabF (3-oxoacyl-[acyl-carrier-protein] synthase 2): enables, ISS

4 iron, 4 sulfur cluster binding (molecular function, GO:0051539)
- citB: enables, IDA PMID:3110133
- fer (Ferredoxin): enables, IDA PMID:12538057
- queE (7-carboxy-7-deazaguanine synthase): enables, IDA PMID:23194065
- splB: enables, IDA PMID:11470912
- forC: enables, IDA PMID:40855134
- hemW: enables, ISS

4-hydroxybenzoate decarboxylase activity (molecular function, GO:0018799)
- bsdC (Phenolic acid decarboxylase): enables, EXP PMID:18388975

5'-3' DNA helicase activity (molecular function, GO:0043139)
- helD: NOT enables, IDA PMID:24520113
- recD2 (ATP-dependent RecD2 DNA helicase): enables, IDA PMID:24443534
- ypvA (Probable ATP-dependent helicase YpvA): enables, ISS

5'-3' DNA/RNA helicase activity (molecular function, GO:0033678)
- rho: enables, IDA PMID:40808302

5'-3' RNA exonuclease activity (molecular function, GO:0004534)
- rnjA: enables, IDA PMID:17512403

5'-3' RNA helicase activity (molecular function, GO:0032574)
- ylaK (Protein PhoH2): enables, ISS

5'-3' RNA polymerase activity (molecular function, GO:0034062)
- rpoY (DNA-directed RNA polymerase subunit epsilon): enables, EXP PMID:33339820
- yonO (DNA-directed RNA polymerase YonO): enables, EXP PMID:28585540
- rpoC (DNA-directed RNA polymerase subunit beta'): enables, EXP PMID:18289874; enables, EXP PMID:33339820
- rpoB (DNA-directed RNA polymerase subunit beta): enables, EXP PMID:33339820; enables, EXP PMID:18289874
- rpoZ (DNA-directed RNA polymerase subunit omega): enables, EXP PMID:33339820
- rpoA (DNA-directed RNA polymerase subunit alpha): enables, EXP PMID:33339820; enables, EXP PMID:6802805

5'-nucleotidase activity (molecular function, GO:0008253)
- suhB (Inositol-1-monophosphatase): enables, EXP PMID:27784292
- yutF (5'-nucleotidase YutF): enables, EXP PMID:27907199

5-amino-6-(5-phosphoribitylamino)uracil phosphatase activity (molecular function, GO:0043726)
- ycsE (5-amino-6-(5-phospho-D-ribitylamino)uracil phosphatase YcsE): enables, EXP PMID:26316208
- yitU (5-amino-6-(5-phospho-D-ribitylamino)uracil phosphatase YitU): enables, EXP PMID:26316208
- ywtE (5-amino-6-(5-phospho-D-ribitylamino)uracil phosphatase YwtE): enables, EXP PMID:26316208

5-oxoprolinase (ATP-hydrolyzing) activity (molecular function, GO:0017168)
- pxpA (5-oxoprolinase subunit A): enables, EXP PMID:28830929
- pxpC (5-oxoprolinase subunit C): enables, EXP PMID:28830929
- pxpB (5-oxoprolinase subunit B): enables, EXP PMID:28830929

6-phosphogluconolactonase activity (molecular function, GO:0017057)
- pgl (6-phosphogluconolactonase): enables, EXP PMID:22960854

8-amino-7-oxononanoate synthase activity (molecular function, GO:0008710)
- kbl: enables, ISS

ABC-type D-methionine transporter activity (molecular function, GO:0033232)
- metN (Methionine import ATP-binding protein MetN): enables, EXP PMID:14990259

ABC-type L-cysteine transporter activity (molecular function, GO:0033230)
- cydC (Glutathione/L-cysteine transport system ATP-binding/permease protein CydC): enables, ISS
- cydD (Glutathione/L-cysteine transport system ATP-binding/permease protein CydD): enables, ISS

ABC-type zinc transporter activity (molecular function, GO:0015633)
- zosA (Zinc-transporting ATPase): enables, EXP PMID:12180919

ADP-dependent NAD(P)H-hydrate dehydratase activity (molecular function, GO:0052855)
- nnrD (ADP-dependent (S)-NAD(P)H-hydrate dehydratase): enables, EXP PMID:22940582

ATP binding (molecular function, GO:0005524)
- glnA: enables, ISS
- vmlR: enables, IDA PMID:30126986
- purL: enables, IDA PMID:15301530
- ccrZ: enables, IDA PMID:35576203
- ppnKA: enables, IDA PMID:12897004
- spoIVA: enables, IDA PMID:18691972; enables, IDA PMID:23267091
- ywlC: enables, IDA PMID:23072323
- yclM (Aspartokinase 3): enables, IDA PMID:11471740
- cshA: enables, IDA PMID:16861794
- cshB: enables, ISS

ATP hydrolysis activity (molecular function, GO:0016887)
- ylaK: enables, ISS
- dnaA: enables, EXP PMID:23909787; enables, EXP PMID:22286949
- ftsA: enables, IDA PMID:11298280
- priA (Replication restart protein PriA): enables, EXP PMID:11917020; enables, EXP PMID:17853894; enables, EXP PMID:10572298
- soj: enables, ISS
- spoIVA: enables, IDA PMID:18691972; enables, IDA PMID:23267091
- addA: enables, EXP PMID:21071401
- recQ: enables, EXP PMID:25246477
- dnaI: enables, EXP PMID:17003052
- recD2: enables, EXP PMID:35234892
- ypvA: enables, ISS
- recG: enables, EXP PMID:34073022
- dnaC (Replicative DNA helicase DnaC): enables, EXP PMID:12718886

ATP-dependent diacylglycerol kinase activity (molecular function, GO:0004143)
- dagK (Diacylglycerol kinase): enables, IDA PMID:17535816

ATP-dependent peptidase activity (molecular function, GO:0004176)
- clpP (ATP-dependent Clp protease proteolytic subunit): enables, IMP PMID:14763982

ATPase binding (molecular function, GO:0051117)
- safA: enables, IPI with UniProtKB:P35149 PMID:19702880
- spoVID: enables, IPI with UniProtKB:P35149 PMID:19702880

D-alanine:2-oxoglutarate transaminase activity (molecular function, GO:0047810)
- dat: enables, ISS

D-aminoacyl-tRNA deacylase activity (molecular function, GO:0051499)
- dtd (Inactive D-aminoacyl-tRNA deacylase): NOT enables, IMP PMID:24097941

D-lactate dehydrogenase activity (molecular function, GO:0047809)
- glcD: enables, ISS
- glcF: enables, ISS

D-lyxose ketol-isomerase activity (molecular function, GO:0047828)
- ydaE (Probable D-lyxose ketol-isomerase): enables, ISS

D-malate dehydrogenase (decarboxylating) (NAD+) activity (molecular function, GO:0046553)
- ycsA (Probable tartrate dehydrogenase/decarboxylase): enables, ISS

D-xylulose reductase activity (molecular function, GO:0046526)
- gutB (Sorbitol dehydrogenase): enables, EXP PMID:1460002

DNA binding (molecular function, GO:0003677)
- ylxR: enables, IDA PMID:30355672
- rnpA: enables, EXP PMID:11258888; enables, EXP PMID:24364358; enables, EXP PMID:9563955

DNA photolyase activity (molecular function, GO:0003913)
- splB: enables, IDA PMID:11470912

DNA-binding transcription activator activity (molecular function, GO:0001216)
- ccpA: enables, IPI with RefSeq:NC_000964.3 PMID:15916606; enables, IPI with RefSeq:NC_000964.3 PMID:23123903; enables, IMP PMID:15916606
- perR: enables, IPI with RefSeq:NC_000964.3 PMID:14563870; enables, IPI with RefSeq:NC_000964.3 PMID:16166527; enables, IMP PMID:14563870

DNA-binding transcription factor activity (molecular function, GO:0003700)
- gltC: enables, IMP PMID:17134717

DNA-binding transcription factor binding (molecular function, GO:0140297)
- glnA: enables, IPI with UniProtKB:Q45666 PMID:11719184
- cysK: enables, IPI with UniProtKB:O34527 PMID:18974048

DNA-binding transcription repressor activity (molecular function, GO:0001217)
- csoR: enables, IPI with RefSeq:NC_000964.3 PMID:18048925
- yvaP: enables, IPI with RefSeq:NC_000964.3 PMID:20639328; enables, IMP PMID:20639328
- yodB: enables, IPI with RefSeq:NC_000964.3 PMID:17158660; enables, IPI with RefSeq:NC_000964.3 PMID:20639328; enables, IMP PMID:17158660
- zur: enables, IPI with RefSeq:NC_000964.3 PMID:12426338; enables, IPI with RefSeq:NC_000964.3 PMID:9811636; enables, IMP PMID:18344368
- ccpA: enables, IPI with RefSeq:NC_000964.3 PMID:12100558
- codY: enables, IPI with RefSeq:NC_000964.3 PMID:15228537; enables, IPI with RefSeq:NC_000964.3 PMID:18083814; enables, IPI with RefSeq:NC_000964.3 PMID:21699902
- fur: enables, IPI with RefSeq:NC_000964.3 PMID:12354229; enables, IPI with RefSeq:NC_000964.3 PMID:14563870
- perR: enables, IPI with RefSeq:NC_000964.3 PMID:11532148; enables, IPI with RefSeq:NC_000964.3 PMID:12029044; enables, IPI with RefSeq:NC_000964.3 PMID:12180919

DNA-binding transcription repressor activity, RNA polymerase II-specific (molecular function, GO:0001227)
- ohrR: enables, IMP PMID:11418552

DNA/DNA annealing activity (molecular function, GO:1990814)
- dprA (DNA processing protein DprA): enables, IDA PMID:23779106

FAD binding (molecular function, GO:0071949)
- thiO: enables, IDA PMID:11744710
- fadM: enables, ISS
- putB: enables, ISS

FMN adenylyltransferase activity (molecular function, GO:0003919)
- ribC (Bifunctional riboflavin kinase/FMN adenylyltransferase): enables, ISS

FMN binding (molecular function, GO:0010181)
- cypB: enables, IDA PMID:15122913
- cypD: enables, IDA PMID:15122913

GTP diphosphokinase activity (molecular function, GO:0008728)
- yjbM (GTP pyrophosphokinase YjbM): enables, EXP PMID:26460002

GTPase activity (molecular function, GO:0003924)
- ylaK: enables, ISS
- ftsZ: enables, IDA PMID:23577149
- rbgA (Ribosome biogenesis GTPase A): enables, IDA PMID:16431913
- dynA: enables, EXP PMID:21205012
- yciC (Zinc chaperone YciC): enables, ISS
- ffh: enables, EXP PMID:7511896

L-alanine dehydrogenase (NAD+) activity (molecular function, GO:0000286)
- ald: enables, EXP PMID:6794612; enables, IMP PMID:6794611

L-amino-acid alpha-ligase activity (molecular function, GO:0034026)
- bacD (Alanine--anticapsin ligase): enables, EXP PMID:24702628; enables, EXP PMID:22407814; enables, EXP PMID:23317005

L-aspartate oxidase activity (molecular function, GO:0008734)
- nadB (L-aspartate oxidase): enables, EXP PMID:18959769

L-cysteine-S-conjugate N-acetyltransferase activity (molecular function, GO:0047198)
- snaA (S-alkylcysteine N-acetyltransferase): enables, EXP PMID:35584544

L-glutamate dehydrogenase (NAD+) activity (molecular function, GO:0004352)
- gudB: enables, IMP PMID:18326565
- rocG: enables, IDA PMID:9829940; enables, EXP PMID:16244435

L-glutamine binding (molecular function, GO:0070406)
- glnA: enables, IDA PMID:11719184

L-iditol 2-dehydrogenase (NAD+) activity (molecular function, GO:0003939)
- gutB: enables, EXP PMID:1460002

L-ornithine transaminase activity (molecular function, GO:0004587)
- rocD: enables, IDA PMID:7540694

L-phosphoserine phosphatase activity (molecular function, GO:0036424)
- araL (Sugar-phosphatase AraL): enables, EXP PMID:25848029
- serB: enables, IDA PMID:28189581

L-proline transmembrane transporter activity (molecular function, GO:0015193)
- putP (High-affinity proline transporter PutP): enables, IMP PMID:22139509

L-ribulose-phosphate 4-epimerase activity (molecular function, GO:0008742)
- araD: enables, ISS

L-serine O-acetyltransferase activity (molecular function, GO:0009001)
- cysE: enables, IDA PMID:18974048

N-acetyldiaminopimelate deacetylase activity (molecular function, GO:0050118)
- ykuR: enables, IDA PMID:5411754

N-acetylglucosamine-6-phosphate deacetylase activity (molecular function, GO:0008448)
- nagA: enables, IDA PMID:14557261

N-acetylmuramoyl-L-alanine amidase activity (molecular function, GO:0008745)
- amiE (N-acetylmuramyl-L-alanine amidase): enables, EXP PMID:20400549
- cwlD (Germination-specific N-acetylmuramoyl-L-alanine amidase): enables, EXP PMID:37021938; enables, EXP PMID:14679227

N6-(1,2-dicarboxyethyl)AMP AMP-lyase (fumarate-forming) activity (molecular function, GO:0004018)
- purB: enables, IDA PMID:8995283; enables, EXP PMID:15182182

NAD binding (molecular function, GO:0051287)
- ppnKA: enables, IDA PMID:12897004
- gapB: enables, ISS
- ywqF (UDP-glucose 6-dehydrogenase YwqF): enables, ISS
- tuaD (UDP-glucose 6-dehydrogenase TuaD): enables, ISS
- ytcA (Putative UDP-glucose 6-dehydrogenase YtcA): enables, ISS
- gapA: enables, IDA PMID:10799476

NAD+ binding (molecular function, GO:0070403)
- hom: enables, ISS
- iolX: enables, IDA PMID:20133360

NAD+ kinase activity (molecular function, GO:0003951)
- ppnKA: enables, IDA PMID:12897004

NAD+ synthase activity (molecular function, GO:0008795)
- nadE (NH(3)-dependent NAD(+) synthetase): enables, EXP PMID:7890752

NAD-dependent protein lysine deacetylase activity (molecular function, GO:0034979)
- srtN: enables, IDA PMID:19136592

NADH binding (molecular function, GO:0070404)
- iolX: enables, IDA PMID:20133360

NADH-dependent peroxiredoxin activity (molecular function, GO:0102039)
- ahpC: enables, ISS

NADP binding (molecular function, GO:0050661)
- fabL: enables, IDA PMID:21185310
- gapB: enables, IDA PMID:10799476
- bacG: enables, IDA PMID:23519407

NADP+ binding (molecular function, GO:0070401)
- iolW (scyllo-inositol 2-dehydrogenase (NADP(+)) IolW): enables, IDA PMID:20133360

NADPH binding (molecular function, GO:0070402)
- iolW: enables, IDA PMID:20133360

NADPH dehydrogenase activity (molecular function, GO:0003959)
- namA (NADPH dehydrogenase): enables, EXP PMID:12660247

NADPH-hemoprotein reductase activity (molecular function, GO:0003958)
- cypB: enables, IDA PMID:15122913; enables, EXP PMID:14741768
- cypD: enables, IDA PMID:15122913; enables, EXP PMID:15375636

O-succinylbenzoate synthase activity (molecular function, GO:0043748)
- menC: enables, EXP PMID:10194342

P-type calcium transporter activity (molecular function, GO:0005388)
- yloB: enables, EXP PMID:12161109

RNA binding (molecular function, GO:0003723)
- cshA: enables, IDA PMID:16861794
- cshB: enables, ISS

RNA endonuclease activity (molecular function, GO:0004521)
- rnjB: enables, IDA PMID:15831787
- rnjA: enables, IDA PMID:15831787
- rae1: enables, IDA PMID:28363943

RNA endonuclease activity producing 5'-phosphomonoesters, hydrolytic mechanism (molecular function, GO:0016891)
- yloC (Endoribonuclease YloC): enables, IDA PMID:34815358

RNA helicase activity (molecular function, GO:0003724)
- cshA: enables, IDA PMID:16861794
- cshB: enables, ISS

RNA nuclease activity (molecular function, GO:0004540)
- mrnC: enables, IDA PMID:18363798

RNA polymerase II transcription regulatory region sequence-specific DNA binding (molecular function, GO:0000977)
- ohrR: enables, IMP PMID:11418552

S-adenosyl-L-methionine binding (molecular function, GO:1904047)
- queE: enables, IDA PMID:23194065
- splB: enables, IDA PMID:11470912

S-methyl-5-thioadenosine phosphorylase activity (molecular function, GO:0017061)
- pgeF (Peptidoglycan editing factor PgeF): enables, ISS

S-methyl-5-thioribose kinase activity (molecular function, GO:0046522)
- mtnK (Methylthioribose kinase): enables, EXP PMID:11545674

UDP-N-acetylglucosamine 4-epimerase activity (molecular function, GO:0003974)
- galE (UDP-glucose 4-epimerase): enables, EXP PMID:14597172

UDP-glucose 4-epimerase activity (molecular function, GO:0003978)
- galE: enables, EXP PMID:14597172

UDP-glucose 6-dehydrogenase activity (molecular function, GO:0003979)
- ywqF: enables, ISS
- tuaD: enables, ISS
- ytcA: enables, ISS

UDP-glycosyltransferase activity (molecular function, GO:0008194)
- sunS: enables, IDA PMID:21196935

UTP diphosphatase activity (molecular function, GO:0036221)
- maf (dTTP/UTP pyrophosphatase): enables, EXP PMID:24210219

UTP:glucose-1-phosphate uridylyltransferase activity (molecular function, GO:0003983)
- gtaB: enables, EXP PMID:33556370
- yngB (UTP--glucose-1-phosphate uridylyltransferase YngB): enables, EXP PMID:33556370

acetoin dehydrogenase (NAD+) activity (molecular function, GO:0019152)
- acuA: enables, IGI with UniProtKB:P39066, UniProtKB:P39067 PMID:7934817

acetyl-CoA synthetase acetyltransferase activity (molecular function, GO:0043894)
- acuA: enables, IDA (has input UniProtKB:P39062) PMID:39019872; enables, IDA (has input UniProtKB:P39062) PMID:40089509; enables, IDA PMID:39422507

acetyl-CoA synthetase activity (molecular function, GO:0003987)
- acsA: enables, IDA PMID:39019872; enables, IDA PMID:40089509; enables, IDA PMID:16855235

aconitate hydratase activity (molecular function, GO:0003994)
- citB: enables, IDA PMID:3110133; enables, IDA PMID:23354745

acyltransferase activity, transferring groups other than amino-acyl groups (molecular function, GO:0016747)
- yybD (Putative acetyltransferase BSU40680): enables, ISS

adenosine deaminase activity (molecular function, GO:0004000)
- pgeF: enables, ISS

adenylate cyclase activity (molecular function, GO:0004016)
- cdaA: enables, IDA PMID:23192352
- cdaS (Cyclic di-AMP synthase CdaS): enables, IDA PMID:23192352

adenylyl-sulfate reductase (thioredoxin) activity (molecular function, GO:0043866)
- cysH (Adenosine 5'-phosphosulfate reductase 1): enables, EXP PMID:12072441

adenylyltransferase activity (molecular function, GO:0070566)
- aadK: enables, IDA PMID:3137862; enables, IDA PMID:15984036; enables, IDA PMID:17609790

alanine racemase activity (molecular function, GO:0008784)
- racX (Broad specificity amino-acid racemase RacX): enables, EXP PMID:28894939

allantoate deiminase activity (molecular function, GO:0047652)
- pucF: enables, ISS

alpha,alpha-phosphotrehalase activity (molecular function, GO:0008788)
- treA: enables, EXP PMID:7751281; enables, EXP PMID:7651129

alpha-L-arabinofuranosidase activity (molecular function, GO:0046556)
- abfA: enables, EXP PMID:18757805; enables, EXP PMID:38502253

alpha-amylase activity (molecular function, GO:0004556)
- amyE (Alpha-amylase): enables, ISS

alpha-galactosidase activity (molecular function, GO:0004557)
- melA (Alpha-galactosidase): enables, EXP PMID:31138628

amidophosphoribosyltransferase activity (molecular function, GO:0004044)
- purF (Amidophosphoribosyltransferase): enables, EXP PMID:6794613

amino-acid racemase activity (molecular function, GO:0047661)
- racX: enables, EXP PMID:28894939

aminoacyltransferase activity (molecular function, GO:0016755)
- yvmC: enables, IDA PMID:19430487

aminodeoxychorismate synthase activity (molecular function, GO:0046820)
- pabA: enables, IMP PMID:2123867
- pabB: enables, IDA PMID:19275258

anion binding (molecular function, GO:0043168)
- rnpA: enables, IDA PMID:11258888

anthranilate synthase activity (molecular function, GO:0004049)
- pabA: enables, IMP PMID:4622231

arabinan endo-1,5-alpha-L-arabinosidase activity (molecular function, GO:0046558)
- abn2: enables, EXP PMID:20883454

arginase activity (molecular function, GO:0004053)
- rocF: enables, IDA PMID:7540694

arginine racemase activity (molecular function, GO:0047679)
- racX: enables, EXP PMID:28894939

arginine:ornithine antiporter activity (molecular function, GO:0043858)
- yvsH (Putative arginine/ornithine antiporter): enables, ISS

arsenate reductase (thioredoxin) activity (molecular function, GO:0030612)
- arsC (Arsenate reductase): enables, EXP PMID:16797027

aspartate ammonia-lyase activity (molecular function, GO:0008797)
- ansB (Aspartate ammonia-lyase): enables, ISS

aspartate kinase activity (molecular function, GO:0004072)
- yclM: enables, IDA PMID:11471740

aspartic-type endopeptidase activity (molecular function, GO:0004190)
- spoIIGA: enables, IMP PMID:18378688
- comC: enables, ISS

benzaldehyde dehydrogenase (NAD+) activity (molecular function, GO:0018479)
- yfmT (Benzaldehyde dehydrogenase YfmT): enables, IDA PMID:26658822

beta-galactosidase activity (molecular function, GO:0004565)
- ganA (Beta-galactosidase GanA): enables, EXP PMID:17056685; enables, EXP PMID:27501980

beta-ketoacyl-acyl-carrier-protein synthase III activity (molecular function, GO:0033818)
- fabHB (Beta-ketoacyl-[acyl-carrier-protein] synthase III 2): enables, EXP PMID:10629181
- fabHA (Beta-ketoacyl-[acyl-carrier-protein] synthase III 1): enables, EXP PMID:10629181

beta-ketodecanoyl-[acyl-carrier-protein] synthase activity (molecular function, GO:0061990)
- fabHA: enables, EXP PMID:10629181

beta-phosphoglucomutase activity (molecular function, GO:0008801)
- yvdM: enables, ISS

betaine-aldehyde dehydrogenase (NAD+) activity (molecular function, GO:0008802)
- gbsA (Betaine aldehyde dehydrogenase): enables, EXP PMID:9297465

bicarbonate binding (molecular function, GO:0071890)
- menB: enables, IDA PMID:20643650

bilirubin oxidase activity (molecular function, GO:0047705)
- cotA (Laccase): enables, EXP PMID:33618226; enables, EXP PMID:16391148

biotin carboxylase activity (molecular function, GO:0004075)
- accC1 (Biotin carboxylase 1): enables, ISS
- accC2 (Biotin carboxylase 2): enables, ISS

bis(5'-nucleosyl)-tetraphosphatase (symmetrical) activity (molecular function, GO:0008803)
- yqeK (Bis(5'-nucleosyl)-tetraphosphatase, symmetrical): enables, ISS

calcium channel activity (molecular function, GO:0005262)
- calJ: enables, IDA PMID:30930064

calcium:proton antiporter activity (molecular function, GO:0015369)
- chaA: enables, IDA PMID:19543710

carbohydrate kinase activity (molecular function, GO:0019200)
- ccrZ: enables, IDA PMID:35576203

carbon-nitrogen lyase activity (molecular function, GO:0016840)
- queE: enables, IDA PMID:23194065

carboxy-lyase activity (molecular function, GO:0016831)
- bacA: enables, IDA PMID:22483065; enables, IDA PMID:20052993

cardiolipin synthase activity (molecular function, GO:0008808)
- clsA: enables, IMP PMID:14973018
- clsB: enables, IMP PMID:14973018
